# RP11-46C24.6

Organism: Homo sapiens
Source: miEAA, NPInter mature

microRNAs (15):
hsa-miR-125b-5p, hsa-miR-152-3p, hsa-miR-185-3p, hsa-miR-27b-3p, hsa-miR-3184-3p, hsa-miR-34a-3p, hsa-miR-34c-5p, hsa-miR-379-3p, hsa-miR-423-5p, hsa-miR-4306, hsa-miR-449a, hsa-miR-449b-3p, hsa-miR-4644, hsa-miR-520f-3p, hsa-miR-532-3p
